Mental Retardation
Homo sapiens, DisGeNET, all sources

UMLS: C0025362
Class: Mental or Behavioral Dysfunction

Score 0.3 or more (1):
CUL4B

Score 0.1 to 0.3 (41):
- ATRX (ATRX chromatin remodeler)
- DYRK1A (dual specificity tyrosine phosphorylation regulated kinase 1A)
- HIVEP2 (HIVEP zinc finger 2)
- MECP2 (methyl-CpG binding protein 2)
- PQBP1 (polyglutamine binding protein 1)
- IL1RAPL1 (interleukin 1 receptor accessory protein like 1)
- TCF4 (transcription factor 4)
- HCFC1 (host cell factor C1)
- SLC16A2 (solute carrier family 16 member 2)
- PHF8 (PHD finger protein 8)
- KDM5C (lysine demethylase 5C)
- NLGN3 (neuroligin 3)
- SHANK3 (SH3 and multiple ankyrin repeat domains 3)
- SLC2A1 (solute carrier family 2 member 1)
- SYNGAP1 (synaptic Ras GTPase activating protein 1)
- IQSEC2 (IQ motif and Sec7 domain ArfGEF 2)
- MED13L (mediator complex subunit 13L)
- AQP4 (aquaporin 4)
- ATR (ATR checkpoint kinase)
- DLG3 (discs large MAGUK scaffold protein 3)
- FMR1 (fragile X messenger ribonucleoprotein 1)
- AFF2 (ALF transcription elongation factor 2)
- GRIA4 (glutamate ionotropic receptor AMPA type subunit 4)
- GRIN1 (glutamate ionotropic receptor NMDA type subunit 1)
- PDIA3 (protein disulfide isomerase family A member 3)
- HTC2 (hypertrichosis 2 (generalized, congenital))
- L1CAM (L1 cell adhesion molecule)
- PAX6 (paired box 6)
- TCF20 (transcription factor 20)
- WT1 (WT1 transcription factor)
- SLC9A6 (solute carrier family 9 member A6)
- RAI1 (retinoic acid induced 1)
- CNKSR2 (connector enhancer of kinase suppressor of Ras 2)
- CC2D1A (coiled-coil and C2 domain containing 1A)
- KMT2E (lysine methyltransferase 2E (inactive))
- PCDH19 (protocadherin 19)
- NUFIP2 (nuclear FMR1 interacting protein 2)
- TANGO2 (transport and golgi organization 2 homolog)
- AQP4-AS1 (AQP4 antisense RNA 1)
- ARX (aristaless related homeobox)
- DEL11P13 (Wilms tumor, aniridia, genitourinary anomalies and mental retardation syndrome)

Score below 0.1, mostly text-mined (460):
STS OPHN1 FMR1-IT1 DMD CDKL5 ZEB2 SRGAP3 CRBN VCX3A FKTN PAK3 SOX3 TSC1 POMT1 NLGN4X APOE GRIA3 TP53 ABCG2 TRAPPC9 BDNF DCX DYNC1H1 KIF11 MTHFR
SLC6A8 TSC2 XIST TUSC3 DOP1B ARHGEF9 POMT2 TBC1D24 UPF3B ACTB AGTR2 NR0B1 APP AR AVPR2 CA2 CREBBP CTNND2 DCR DHCR7 G6PD IGF1 CLCN4 NF1 OCRL
PAH PTEN XIC EIF2S3 TNFRSF10C CDK5R1 NRXN1 DICER1 FTSJ1 BSCL2 ENOPH1 NPAS3 FKRP MCPH1 UBR1 ALDH3A2 AQP2 ARSD ATP1A2 CD38 COMT DAG1 CYB5R3 DIO2 DLD
DLX1 EIF4E ELN ACSL4 FRA12A GDI1 KCNQ2 AFF3 LAMP2 MAPT NRCAM PAFAH1B1 PYCR1 OPN1LW BRD2 RPS6KA3 SIM2 SOD1 PRSS12 CASK SLC4A4 AP1S2 AIFM1 TECR MED12
SHANK2 ZFYVE26 RBFOX2 CNTNAP2 VCX ELP4 FOXP1 WWOX PIGV PAG1 PCBP4 THOC2 CC2D2A DIPK2B MRGPRF CNTN4 ZNF81 ZNF674 ADSL ALB AMH AMHR2 ANXA1 APC AQP9
ARHGAP1 ASAH1 ASL KIF1A BBS2 BCHE FOXL2 BRAF CA8 CASR CAT CAV3 RUNX1 RUNX1T1 CBS CD59 CDC42 CDK5 CDKN2A CHRM5 AP1S1 CLK2 COL2A1 MAP3K8 COX8A
CPS1 DBN1 DES DLX2 DNMT3B DPP6 DRD4 DSCAM RCAN1 EFNB1 CLN8 ERCC2 EYA4 ETS2 EXT1 F9 FCN2 FGF13 FGFR3 FOXG1 FOXC1 FLNA FLT1 FUS GARS1
GCHFR GDF10 GDI2 GDI2P1 GH1 GK GPC3 GNAS GPD2 GRIK2 GRIK4 GRIN2A GRIN2B GRM5 GRM7 GTF2I HSD17B10 HBA1 HBA2 UBE2K HNRNPH1 HNRNPH2 HOXA1 HOXD13 HRAS
HSPA9 HTR1A IDH2 IDS IDUA IGF1R IL1RAP IL6 IL12A ITGA6 ITGB2 ANOS1 KCNH1 KCNJ6 KRT7 LAD1 LAMA2 LEPR LETM1 MAOB MBP MBS1 MEF2C MEIS2 MNAT1
MPZ MT-CYB PPP1R12A MYT1 NAGLU NUCLEOLIN NDP NEDD4 NEFL NEU1 NOP2 NPHP1 NTRK1 OMG OXA1L PAFAH1B3 PRKN PAX3 PC SLC26A4 PEX7 PGK1 SERPINA4 PIP PITX3
PMM2 POLA1 POU1F1 POU3F4 WNK3 QDPR RAB3A RAC1 RAG2 RASA1 RBL2 RHO S100A9 SALL1 SC5D SCN2A SCN3A SCN8A CCL4 TRAPPC2 SRSF2 SLC1A1 SLC1A3 SLC12A3 SMARCA1
SMARCA2 SMARCA4 SMS SNAP25 SPAST ST14 SULT1E1 STXBP1 VAMP2 SYT1 TAL1 TAT TBX1 TBCE TBP TBX3 TCF12 TGFBR1 TGFBR2 TGIF1 THRA TLR4 TSPAN7 TRPC5 TSHR
TTR TWIST1 UBE2A UBE3A UCN UROD VLDLR ZNF41 RNF112 TUBA1A RAB7A FOSL1 KMT2D FXR1 USP11 USP9X SMC1A CDC42BPA OFD1 SLC25A12 ARHGEF7 WASF1 SEMA5A PAPSS2 VCY
SMC3 NOLC1 LONP1 ARHGEF6 FXR2 CCL4L2 MAD2L1BP ZNF592 PLCH2 KMT2B SFI1 ARHGAP11A DNAJC6 MFN2 RBM8A HCN4 HUWE1 EDIL3 CDK2AP2 PITRM1 AGPAT2 CTCF CHL1 ZMYND11 PNPLA6
RNPS1 SUB1 IMMT RPP14 KLF8 NLGN4Y NLGN1 RAB3GAP1 NCOA6 ARHGAP26 KIF1B DMXL2 SRGAP2 ADNP KAT6B CLDN14 CADM1 BAMBI NIPBL AUTS2 ANKRD1 SRPX2 PGAP2 PCLO LAMTOR2
GMPPB NXPH1 ENFL2 COQ4 WAC WT1-AS VCX2 SCLY SF3B6 TMCO1 RBFOX1 LEPROT CNNM2 AHI1 DYM TESC ODAD2 LGR4 TRPV6 ELMOD1 POMGNT1 CHD7 BCAS4 TMEM127 CDK5RAP2
NXF5 ZNF630 SLC4A10 GJD2 SHROOM4 SRGAP1 NLGN2 DIP2B TRPV4 FAM111A MRPS14 SMOC1 STRA6 TOR3A NSD1 SIL1 REEP1 PRRG4 MBOAT7 MUL1 RABEP2 MINDY3 DCAF17 ASRGL1 SPG11
ARMC9 DOCK8 BLTP1 TMEM185A SLC38A5 FOXP2 PRRT2 CDCA5 NLRP3 WDR81 UROC1 MACROD2 MPP7 ZNF385B VPS13B CBLL2 FSIP1 ZCCHC12 DIPK2A HEPACAM HEPACAM2 ASPM NPAS4 RAB40AL PIGW
P2RY8 TMEM240 NEXMIF AMIGO2 KIF7 CCL4L1 VCX3B LOC102724560 UPK3B H3P8
